GOBP_REGULATION_OF_EPIDERMIS_DEVELOPMENT
Mus musculus, MSigDB 2026.2.Mm, GO biological process

regulation of epidermis development

Exact source: GO:0045682

Members (74):
Ppard Maff Hes5 Krt15 Shoc2 Notch1 Errfi1 Abca12 Reg3a Macroh2a2 Mafg Ovol3 Klf7 Ncoa3 Srsf6 Hey1 Nab1 Atoh1 Foxc1 Erbin Vdr Hey2 Trp63 Dll1 Tgfb2
Dsp Ptch2 Ezh2 Dsg1a Tfap2c Dsg1c Zfp36l1 Hoxa7 Kdf1 Krt84 Sfrp4 Keap1 Ptch1 Mycl Cops3 Krt10 Grhl1 Rock1 Ovol2 Macroh2a1 Sfn Mycn Prkch Gdf3 Krt14
Zfp36 Bmp4 Cd109 Krt2 Nab2 Med1 Extl3 Reg3g Rock2 Krt36 Sult2b1 Etv4 Sprr5 Msx2 Hes1 Elapor2 Pkp1 Dsg1b Numa1 Sgpp1 Alox8 Esrp1 Tmem79 Cyp27b1
